Disease: mitochondrial complex IV deficiency nuclear type 15
Species: Danio rerio
Database: Alliance of Genome Resources disease annotations
Description: A COX deficiency, benign infantile mitochondrial myopathy that has material basis in homozygous mutation in the COX8A gene on chromosome 11q13.1.
Identifier: DOID:0070500
Synonyms: COX8A-RELATED CONDITION; MC4DN15; MCDN15
Parent terms: is a autosomal recessive disease; is a COX deficiency, benign infantile mitochondrial myopathy
Evidence codes: IEA electronic annotation

Associated genes (1):
- cox8a (cytochrome c oxidase subunit 8A): implicated via orthology, IEA based on COX8A (Hsa)
